isolated sedoheptulokinase deficiency
Homo sapiens, GenCC gene-disease validity submissions

Identifier: MONDO:0014969

Genes (1):
- SHPK (sedoheptulokinase): limited (autosomal recessive, Ambry Genetics); limited (unknown, Labcorp Genetics (formerly Invitae)) PMID:25647543; supportive (autosomal recessive, Orphanet) PMID:25647543; moderate (autosomal recessive, PanelApp Australia) PMID:25647543 PMID:27604308
